Organism: Homo sapiens
Source: Enrichr library lncHUB lncRNA Co-Expression
Set type: genes whose expression correlates most with the named gene across public RNA-seq samples
Resource: https://amp.pharm.mssm.edu/lnchub/

Genes (100):
- ACOD1 (aconitate decarboxylase 1)
- ACTN1 (actinin alpha 1)
- ADAM19 (ADAM metallopeptidase domain 19)
- ADAMTS5 (ADAM metallopeptidase with thrombospondin type 1 motif 5)
- ALDH1A2 (aldehyde dehydrogenase 1 family member A2)
- ALDH1B1 (aldehyde dehydrogenase 1 family member B1)
- ALKBH5 (alkB homolog 5, RNA demethylase)
- ANXA6 (annexin A6)
- ASB2 (ankyrin repeat and SOCS box containing 2)
- BAG2 (BAG cochaperone 2)
- C1QTNF2 (C1q and TNF related 2)
- C8orf88 (chromosome 8 open reading frame 88)
- CASQ2 (calsequestrin 2)
- CCDC81 (coiled-coil domain containing 81)
- CCIN (calicin)
- CD209 (CD209 molecule)
- CD248 (CD248 molecule)
- CDKN2C (cyclin dependent kinase inhibitor 2C)
- CFL2 (cofilin 2)
- CNTROB (centrobin, centriole duplication and spindle assembly protein)
- COL4A2 (collagen type IV alpha 2 chain)
- COPS3 (COP9 signalosome subunit 3)
- DACT3 (dishevelled binding antagonist of beta catenin 3)
- DCAF12L2 (DDB1 and CUL4 associated factor 12 like 2)
- E2F7 (E2F transcription factor 7)
- ELAC2 (elaC ribonuclease Z 2)
- FAM180A (family with sequence similarity 180 member A)
- FBLN2 (fibulin 2)
- FERMT2 (FERM domain containing kindlin 2)
- FGF16 (fibroblast growth factor 16)
- FGF5 (fibroblast growth factor 5)
- FLCN (folliculin)
- FLNA (filamin A)
- FOXD1 (forkhead box D1)
- GBE1 (1,4-alpha-glucan branching enzyme 1)
- GFPT2 (glutamine--fructose-6-phosphate transaminase 2)
- GID4 (GID complex subunit 4 homolog)
- GIPC3 (GIPC PDZ domain containing family member 3)
- GLIPR2 (GLI pathogenesis related 2)
- GPR21 (G protein-coupled receptor 21)
- GPX8 (glutathione peroxidase 8 (putative))
- HTR1B (5-hydroxytryptamine receptor 1B)
- HTRA3 (HtrA serine peptidase 3)
- IHO1 (interactor of HORMAD1 1)
- ITGA5 (integrin subunit alpha 5)
- ITGA7 (integrin subunit alpha 7)
- ITGB1BP2 (integrin subunit beta 1 binding protein 2)
- JPH2 (junctophilin 2)
- KANK2 (KN motif and ankyrin repeat domains 2)
- LSM11 (LSM11, U7 small nuclear RNA associated)
- MAP3K7CL (MAP3K7 C-terminal like)
- MAPK7 (mitogen-activated protein kinase 7)
- MFAP4 (microfibril associated protein 4)
- MSANTD3 (Myb/SANT DNA binding domain containing 3)
- MYF5 (myogenic factor 5)
- MYL9 (myosin light chain 9)
- MYLK (myosin light chain kinase)
- MYOCD (myocardin)
- NDEL1 (nudE neurodevelopment protein 1 like 1)
- NKX2-6 (NK2 homeobox 6)
- NT5M (5',3'-nucleotidase, mitochondrial)
- NTF3 (neurotrophin 3)
- NTSR1 (neurotensin receptor 1)
- ODAD2 (outer dynein arm docking complex subunit 2)
- OR2Y1 (olfactory receptor family 2 subfamily Y member 1)
- OR6C74 (olfactory receptor family 6 subfamily C member 74)
- PI16 (peptidase inhibitor 16)
- PLEKHO1 (pleckstrin homology domain containing O1)
- PLXNA4 (plexin A4)
- PMP22 (peripheral myelin protein 22)
- PRR32 (proline rich 32)
- PTGES3L (prostaglandin E synthase 3 like)
- PTGIS (prostaglandin I2 synthase)
- RAB23 (RAB23, member RAS oncogene family)
- RAB9B (RAB9B, member RAS oncogene family)
- RASL12 (RAS like family 12)
- RASSF3 (Ras association domain family member 3)
- RPE65 (retinoid isomerohydrolase RPE65)
- RTL3 (retrotransposon Gag like 3)
- SGCA (sarcoglycan alpha)
- SHOX2 (SHOX homeobox 2)
- SLMAP (sarcolemma associated protein)
- SMIM10 (small integral membrane protein 10)
- SNX21 (sorting nexin family member 21)
- SPANXN1 (SPANX family member N1)
- SPANXN4 (SPANX family member N4)
- SPEG (striated muscle enriched protein kinase)
- SYDE1 (synapse defective Rho GTPase activating protein 1)
- TAGLN (transgelin)
- TBC1D25 (TBC1 domain family member 25)
- TGFB1I1 (transforming growth factor beta 1 induced transcript 1)
- TIPE3 (TNF alpha induced protein 8 like 3)
- TMEM107 (transmembrane protein 107)
- TOP3A (DNA topoisomerase III alpha)
- TPM2 (tropomyosin 2)
- TTLL7 (tubulin tyrosine ligase like 7)
- TUBB6 (tubulin beta 6 class V)
- ZNF18 (zinc finger protein 18)
- ZNF287 (zinc finger protein 287)
- ZNF367 (zinc finger protein 367)

Set: LINC02748
